Relations of Homo sapiens UNC79 in MSigDB transcription factor motif sets, through Pathway Commons

UNC79 has its expression controlled by FOXF2; GTF3A; HOXA9; HSF1; IL10; MEIS1; SP1; TGIF1.